# Sciatica

Organism: Homo sapiens
Source: Enrichr library PheWeb 2019
Set type: genes mapped to variants associated with a trait
Resource: http://pheweb.sph.umich.edu/

Genes (19):
LARGE1, FERMT1, SMYD2, DCBLD2, ZBTB17, CSRNP3, ULK4, GRIK2, TENT4A, ZFAT, EEF2KMT, ZFP42, SMC2, C16orf95, ACVR1C, PLXNA2, CCDC34, ZNF766, PKHD1
